Disease: renal artery obstruction
Species: Homo sapiens
Database: Rat Genome Database disease ontology annotations
Description: Narrowing or occlusion of the RENAL ARTERY or arteries. It is due usually to ATHEROSCLEROSIS; FIBROMUSCULAR DYSPLASIA; THROMBOSIS; EMBOLISM, or external pressure. The reduced renal perfusion can lead to renovascular hypertension (HYPERTENSION, RENOVASCULAR).
Identifier: DOID:2972
Synonyms: Renal Artery Obstructions; Renal Artery Stenoses; Renal Artery Stenosis
Parent terms: is a renal artery disease; is a kidney disease; is a Arterial Occlusive Diseases
Evidence codes: IEP expression pattern; ISO sequence orthology

Genes annotated directly (3):
- APOC3 (apolipoprotein C3): IEP PMID:21613792
- CD40 (CD40 molecule): disease progression, IEP PMID:23399713
- SOD1 (superoxide dismutase 1): ISO PMID:17959751
